Intellectual disability-expressive aphasia-facial dysmorphism syndrome
Homo sapiens, Orphanet rare diseases and associated genes

Identifier: ORPHA:436151
Parent terms: is a Rare syndromic intellectual disability without multiple congenital anomalies/dysmorphic syndrome; is a Specific language disorder

Associated genes (1):
- SETBP1 (SET binding protein 1): disease-causing germline mutation(s) (loss of function), PMID:38923504 PMID:33867525
